response to symbiotic bacterium
Mus musculus, Gene Ontology annotations

Any process that results in a change in state or activity of a cell or an organism (in terms of movement, secretion, enzyme production, gene expression, etc.) as a result of a stimulus from a symbiotic bacterium, a bacterium living in close physical association with another organism.

Identifier: GO:0009609
Synonyms: response to symbiotic bacteria
Parent terms: is a response to symbiont; is a response to bacterium
Aspect: biological process
Evidence codes: IDA direct assay; IEA electronic annotation; IGI genetic interaction; ISO sequence orthology

Genes annotated directly (3):
- Gpx2 (glutathione peroxidase 2): acts upstream of or within, IGI with Gpx1 PMID:12751789; IGI with Gpx2 PMID:12751789 | involved in, IEA
- Gpx1 (glutathione peroxidase 1): acts upstream of or within, IGI with Gpx1 PMID:12751789; IGI with Gpx2 PMID:12751789 | involved in, IEA
- Reg3g (regenerating islet-derived 3 gamma): involved in, IDA (part of positive regulation of detection of glucose) PMID:36240758

Genes annotated directly: involved in, ISO (4):
Slc22a5, Zp3r, Slc22a21, C4bp
